Cavum septum pellucidum
Homo sapiens, Human Phenotype Ontology gene annotations

If the two laminae of the septum pellucidum are not fused then a fluid-filled space or cavum is present. The cavum septum pellucidum is present at birth but usually obliterates by the age of 3 to 6 months. It is up to 1cm in width and the walls are parallel. It is an enclosed space and is not part of the ventricular system or connected with the subarachnoid space.

Identifier: HP:0002389
Synonyms: Large cavum septi pellucidi; Persistent cavum septum pellucidum; Widened cavum septum pellucidum
Parent terms: is a Abnormal septum pellucidum morphology

Genes with this phenotype in their diseases (40):
- ALG12 (ALG12 alpha-1,6-mannosyltransferase): ALG12-CDG (ORPHA:79324, occasional)
- APC2 (APC regulator of Wnt signaling pathway 2): Sotos syndrome (ORPHA:821, occasional)
- BANF1 (barrier to autointegration nuclear assembly factor 1): Nestor-Guillermo progeria syndrome (OMIM:614008, 1/2)
- CILK1 (ciliogenesis associated kinase 1): Cranioectodermal dysplasia 6 (OMIM:621337, 1/1)
- CPLX1 (complexin 1): Wolf-Hirschhorn syndrome (OMIM:194190)
- CTBP1 (C-terminal binding protein 1): Wolf-Hirschhorn syndrome (OMIM:194190)
- EBF3 (EBF transcription factor 3): Distal deletion 10q syndrome (ORPHA:96148, occasional)
- FGFRL1 (fibroblast growth factor receptor like 1): Wolf-Hirschhorn syndrome (OMIM:194190)
- LETM1 (leucine zipper and EF-hand containing transmembrane protein 1): Wolf-Hirschhorn syndrome (OMIM:194190)
- LRRC32 (leucine rich repeat containing 32): cleft palate, proliferative retinopathy, and developmental delay (OMIM:619074, 1/3)
- MAPK1 (mitogen-activated protein kinase 1): Noonan syndrome 13 (OMIM:619087, 1/7)
- MAPKAPK5 (MAPK activated protein kinase 5): neurocardiofaciodigital syndrome (OMIM:619869, 1/3)
- MED16 (mediator complex subunit 16): Guillouet-Gordon syndrome (OMIM:621220, 1/1)
- MED25 (mediator complex subunit 25): Basel-Vanagaite-Smirin-Yosef syndrome (ORPHA:464738, occasional); congenital cataract-microcephaly-nevus flammeus simplex-severe intellectual disability syndrome (OMIM:616449, 2/5)
- MITF (melanocyte inducing transcription factor): coloboma, osteopetrosis, microphthalmia, macrocephaly, albinism, and deafness (OMIM:617306, 1/2)
- MSL2 (MSL complex subunit 2): Karayol-Borroto-Haghshenas neurodevelopmental syndrome (OMIM:620985, 1/3)
- MUSK (muscle associated receptor tyrosine kinase): fetal akinesia deformation sequence 1 (OMIM:208150)
- NKX2-1 (NK2 homeobox 1): Brain-lung-thyroid syndrome (ORPHA:209905, very rare)
- NSD1 (nuclear receptor binding SET domain protein 1): Sotos syndrome (OMIM:117550); Sotos syndrome (ORPHA:821, occasional)
- NSD2 (nuclear receptor binding SET domain protein 2): Wolf-Hirschhorn syndrome (OMIM:194190)
- PACS1 (phosphofurin acidic cluster sorting protein 1): Schuurs-Hoeijmakers syndrome (ORPHA:329224, occasional); Schuurs-Hoeijmakers syndrome (OMIM:615009)
- PAFAH1B1 (platelet activating factor acetylhydrolase 1b regulatory subunit 1): Lissencephaly due to LIS1 mutation (ORPHA:95232, frequent)
- PCGF2 (polycomb group ring finger 2): turnpenny-fry syndrome (OMIM:618371)
- PIK3CA (phosphatidylinositol-4,5-bisphosphate 3-kinase catalytic subunit alpha): megalencephaly-capillary malformation-polymicrogyria syndrome (OMIM:602501)
- POLR1A (RNA polymerase I subunit A): acrofacial dysostosis Cincinnati type (OMIM:616462, 1/1)
- PPP1R21 (protein phosphatase 1 regulatory subunit 21): neurodevelopmental disorder with hypotonia, facial dysmorphism, and brain abnormalities (OMIM:619383, 4/8)
- PPP2R5C (protein phosphatase 2 regulatory subunit B'gamma): Houge-Janssens syndrome 4 (OMIM:621185, 1/1)
- PPP2R5D (protein phosphatase 2 regulatory subunit B'delta): Houge-Janssens syndrome type 1 (ORPHA:457279, occasional)
- RAB5IF (RAB5 interacting factor): craniofacial dysmorphism, skeletal anomalies, and impaired intellectual development syndrome 2 (OMIM:616994, 1/1)
- RAP1B (RAP1B, member of RAS oncogene family): thrombocytopenia 11 with multiple congenital anomalies and dysmorphic facies (OMIM:620654, 1/1)
- RBM8A (RNA binding motif protein 8A): thrombocytopenia-absent radius syndrome (OMIM:274000, occasional)
- RNF125 (ring finger protein 125): Tenorio syndrome (OMIM:616260, 1/4)
- RNU2-2 (RNA, U2 small nuclear 2): developmental and epileptic encephalopathy 119 (OMIM:621304, 1/8)
- RNU4-2 (RNA, U4 small nuclear 2): neurodevelopmental disorder with hypotonia, brain anomalies, distinctive facies, and absent language (OMIM:620851, 1/45)
- RRAGC (Ras related GTP binding C): Long-Olsen-Distelmaier syndrome (OMIM:620609, 2/3)
- SMG8 (SMG8 nonsense mediated mRNA decay factor): Alzahrani-Kuwahara syndrome (OMIM:619268, 1/5)
- STT3A (STT3 oligosaccharyltransferase complex catalytic subunit A): congenital disorder of glycosylation, type Iw, autosomal dominant (OMIM:619714, 1/3)
- TUBB2B (tubulin beta 2B class IIb): Polymicrogyria due to TUBB2B mutation (ORPHA:300573, occasional)
- WHCR (Wolf-Hirschhorn syndrome): Wolf-Hirschhorn syndrome (OMIM:194190)
- ZSWIM6 (zinc finger SWIM-type containing 6): acromelic frontonasal dysostosis (OMIM:603671, 1/4)
